Gene class: Cell line expression cluster 21: Lymphoma - Adaptive immune response
Species: Homo sapiens
Database: Human Protein Atlas

Genes (117):
- ADGB (androglobin)
- ADGRE1 (adhesion G protein-coupled receptor E1)
- AHCYL2 (adenosylhomocysteinase like 2)
- AK3 (adenylate kinase 3)
- AKR1C8 (aldo-keto reductase family 1 member C8)
- ANKRD20A1 (ankyrin repeat domain 20 family member A1)
- ARID5A (AT-rich interaction domain 5A)
- ARL14EPL (ARF like GTPase 14 effector protein like)
- ATP1A4 (ATPase Na+/K+ transporting subunit alpha 4)
- AUH (AU RNA binding methylglutaconyl-CoA hydratase)
- B3GLCT (beta 3-glucosyltransferase)
- BARX2 (BARX homeobox 2)
- BHLHE40 (basic helix-loop-helix family member e40)
- BRINP2 (BMP/retinoic acid inducible neural specific 2)
- BTNL2 (butyrophilin like 2)
- C20orf141 (chromosome 20 open reading frame 141)
- C3orf18 (chromosome 3 open reading frame 18)
- CACNA1C (calcium voltage-gated channel subunit alpha1 C)
- CAMK1D (calcium/calmodulin dependent protein kinase ID)
- CASQ1 (calsequestrin 1)
- CCL17 (C-C motif chemokine ligand 17)
- CCND2 (cyclin D2)
- CCR7 (C-C motif chemokine receptor 7)
- CD74 (CD74 molecule)
- CD86 (CD86 molecule)
- CDC37L1 (cell division cycle 37 like 1, HSP90 cochaperone)
- CIITA (class II major histocompatibility complex transactivator)
- CISH (cytokine inducible SH2 containing protein)
- CLDN14 (claudin 14)
- CLEC16A (C-type lectin domain containing 16A)
- COL6A5 (collagen type VI alpha 5 chain)
- CYB5R4 (cytochrome b5 reductase 4)
- ENSG00000241690
- ETV3L (ETS variant transcription factor 3 like)
- ETV6 (ETS variant transcription factor 6)
- FAM187A (family with sequence similarity 187 member A)
- FAM227A (family with sequence similarity 227 member A)
- FGGY (FGGY carbohydrate kinase domain containing)
- FNIP2 (folliculin interacting protein 2)
- GNB4 (G protein subunit beta 4)
- GPR19 (G protein-coupled receptor 19)
- HLA-DPA1 (major histocompatibility complex, class II, DP alpha 1)
- HLA-DQA1 (major histocompatibility complex, class II, DQ alpha 1)
- HLA-DQB1 (major histocompatibility complex, class II, DQ beta 1)
- HLA-DQB2 (major histocompatibility complex, class II, DQ beta 2)
- HLA-DRA (major histocompatibility complex, class II, DR alpha)
- HLA-DRB1 (major histocompatibility complex, class II, DR beta 1)
- HLA-DRB5 (major histocompatibility complex, class II, DR beta 5)
- IFNL2 (interferon lambda 2)
- IGSF3 (immunoglobulin superfamily member 3)
- IKZF4 (IKAROS family zinc finger 4)
- IL3RA (interleukin 3 receptor subunit alpha)
- IRF5 (interferon regulatory factor 5)
- ITPR1 (inositol 1,4,5-trisphosphate receptor type 1)
- KCNC4 (potassium voltage-gated channel subfamily C member 4)
- KIF25 (kinesin family member 25)
- KRTAP4-3 (keratin associated protein 4-3)
- KRTAP9-8 (keratin associated protein 9-8)
- KSR1 (kinase suppressor of ras 1)
- LAG3 (lymphocyte activating 3)
- LY75-CD302 (LY75-CD302 readthrough)
- MB21D2 (Mab-21 domain containing 2)
- MCHR2 (melanin concentrating hormone receptor 2)
- MEIG1 (meiosis/spermiogenesis associated 1)
- MIIP (migration and invasion inhibitory protein)
- MSC (musculin)
- NLGN4Y (neuroligin 4 Y-linked)
- OR1R1 (olfactory receptor family 1 subfamily R member 1)
- OR3A1 (olfactory receptor family 3 subfamily A member 1)
- OR3A3 (olfactory receptor family 3 subfamily A member 3)
- OR5A2 (olfactory receptor family 5 subfamily A member 2)
- OTOF (otoferlin)
- OTOP2 (otopetrin 2)
- PLA2G2D (phospholipase A2 group IID)
- PLGRKT (plasminogen receptor with a C-terminal lysine)
- PLPP6 (phospholipid phosphatase 6)
- PMCH (pro-melanin concentrating hormone)
- POLR2J3-UPK3BL2 (POLR2J3-UPK3BL2 readthrough)
- PPID (peptidylprolyl isomerase D)
- PPM1L (protein phosphatase, Mg2+/Mn2+ dependent 1L)
- PPP2R2B (protein phosphatase 2 regulatory subunit Bbeta)
- PROB1 (proline rich basic protein 1)
- PTP4A3 (protein tyrosine phosphatase 4A3)
- PTPN20 (protein tyrosine phosphatase non-receptor type 20)
- RAP1A (RAP1A, member of RAS oncogene family)
- REELD1 (reeler domain containing 1)
- REPS2 (RALBP1 associated Eps domain containing 2)
- RHEBL1 (RHEB like 1)
- RIOX2 (ribosomal oxygenase 2)
- RNASE11 (ribonuclease A family member 11 (inactive))
- SATB1 (SATB homeobox 1)
- SCN11A (sodium voltage-gated channel alpha subunit 11)
- SLC35F3 (solute carrier family 35 member F3)
- SMAP2 (small ArfGAP2)
- SMARCA2 (SWI/SNF related BAF chromatin remodeling complex subunit ATPase 2)
- SOCS1 (suppressor of cytokine signaling 1)
- SOWAHC (sosondowah ankyrin repeat domain family member C)
- SPEF2 (sperm flagellar and cilia associated 2)
- SPMAP2 (sperm microtubule associated protein 2)
- ST8SIA4 (ST8 alpha-N-acetyl-neuraminide alpha-2,8-sialyltransferase 4)
- STING1 (stimulator of interferon response cGAMP interactor 1)
- TBX22 (T-box transcription factor 22)
- TICAM2 (TIR domain containing adaptor molecule 2)
- TMEM239 (transmembrane protein 239)
- TNFRSF8 (TNF receptor superfamily member 8)
- TNFRSF9 (TNF receptor superfamily member 9)
- TRAJ42 (T cell receptor alpha joining 42)
- TRAJ44 (T cell receptor alpha joining 44)
- TRAJ45 (T cell receptor alpha joining 45)
- TRAV26-2 (T cell receptor alpha variable 26-2)
- TRAV41 (T cell receptor alpha variable 41)
- TRERF1 (transcriptional regulating factor 1)
- TUBA3C (tubulin alpha 3c)
- UCP3 (uncoupling protein 3)
- ZC3H7A (zinc finger CCCH-type containing 7A)
- ZDHHC14 (zDHHC palmitoyltransferase 14)
- ZDHHC18 (zDHHC palmitoyltransferase 18)
